regulation of aldosterone biosynthetic process
Rattus norvegicus, Gene Ontology annotations

Any process that modulates the frequency, rate or extent of the chemical reactions and pathways resulting in the formation of aldosterone.

Identifier: GO:0032347
Parent terms: is a regulation of ketone biosynthetic process; is a regulation of aldosterone metabolic process; is a regulation of steroid hormone biosynthetic process; is a regulation of alcohol biosynthetic process
Regulates: regulates aldosterone biosynthetic process
Child terms with annotated genes: negative regulation of aldosterone biosynthetic process (4); positive regulation of aldosterone biosynthetic process (3)
Aspect: biological process
Evidence codes: IEA electronic annotation; ISO sequence orthology; ISS sequence or structural similarity

Genes annotated directly (1):
- Clcn2 (chloride voltage-gated channel 2): involved in, ISS; IEA; ISO

Further genes annotated to more specific terms (7):
Bmp2 Bmp5 Bmp6 Dab2 Dkk3 Rest Wnt4
